nhr-145 (NR LBD domain-containing protein) (part 2 of 4)
Caenorhabditis elegans, TF2DNA, genes with a predicted binding site upstream

Predicted targets, continued:
Y69E1A.3, lec-12, C15C8.8, M03D4.4, skr-6, T22D1.17, col-176, T01C3.11, C53A5.16, npp-15, str-171, T02C1.1, Y44A6D.7, snf-2, fbxc-34, F22G12.8, T22F7.4, K04F10.2, C14A4.6, K12C11.3, Y106G6H.8, C14C6.13, R07H5.11, cyp-37B1, T26C12.3,
cest-1.1, tsp-17, C25A6.1, D2030.11, W08F4.13, C35A11.2, srbc-31, sre-6, Y13C8A.4, cex-1, K02F6.6, C55C3.1, igcm-2, aex-3, gst-19, srw-124, K01A2.4, max-1, pelo-1, T28A11.3, K05F1.1, basl-1, Y17G7B.19, Y19D10B.6, C03H5.4,
ubxn-6, T15B7.10, F15D4.6, phaf-1, csn-4, C07G1.6, lbp-9, gid-1, npp-27, C24B5.4, fbxa-210, F59C6.12, M195.4, dat-1, tmem-107, glp-1, W02B12.16, ctf-4, ZK1098.9, F41C6.3, Y9C2UA.2, brc-1, frm-5.2, Y62H9A.1, M199.8,
Y71F9AR.2, gon-4, fbxa-52, srg-8, ZK354.8, C02F12.5, zfp-2, fog-3, ZC155.2, F45D11.15, noca-1, K08H2.4, hira-1, acr-17, Y71G12B.30, pis-1, C40H1.8, srh-131, scrm-4, Y54G9A.7, Y65B4BL.3, R08C7.8, npr-43, wht-2, metl-13,
pal-1, mec-19, helq-1, ZC477.7, Y41D4B.15, clec-227, agt-2, C09G1.4, eco-1, ZK867.2, C35B1.8, atp-4, inx-8, oac-7, apc-1, K02E11.7, str-93, F14F9.3, T28C12.6, K08E7.4, mtm-5, R08E5.4, C29E4.14, spe-36, Y41G9A.5,
F56D5.9, sma-4, T20B3.1, H14N18.2, C12D8.21, C50H11.17, Y73B6BL.44, R01B10.3, snf-1, str-267, sulp-2, K02D10.8, C53C7.3, panl-3, pst-1, C17F3.1, Y62H9A.3, ent-2, Y97E10AR.2, mtr-4, F53G2.2, lon-2, W03G1.2, B0001.7, C01G10.4,
Y48B6A.5, W02F12.2, Y18H1A.15, Y47D3A.32, prp-31, ZK180.6, F47B10.6, rpap-3, C17C3.11, trpp-5, C32E12.1, Y73F4A.2, unc-108, C25H3.16, poml-2, pho-1, F53F8.6, ZC449.2, twk-35, F07G11.2, Y42G9A.2, srg-26, arp-11, scl-3, C47A10.16,
F41H8.1, bath-3, Y71A12B.11, B0416.3, R02E12.5, hrg-1, F59F3.6, C01B7.3, clec-65, C15H9.11, dod-20, R04F11.2, Y53F4B.62, srh-216, ces-1, idpa-3, srh-184, spk-1, F10E9.5, popl-4, clec-126, str-81, F19C6.4, clec-174, C07E3.8,
bli-2, srbc-5, F41E7.2, str-4, K02F6.5, C17G1.14, plr-1, F54C1.1, Y56A3A.33, Y4C6B.3, Y24D9B.1, T28B8.4, Y48G1A.1, F01F1.15, arx-1, bath-4, phat-3, elpc-3, F54E7.6, T23E7.6, B0454.6, ugt-33, R12E2.13, srsx-12, kin-2,
tag-72, Y57G11C.33, F02D8.4, M176.5, C10B5.1, Y19D10A.17, txbp-3, gap-2, clec-86, sri-33, VB0395L.1, dhc-3, D2021.4, T26C11.8, T20F7.3, C15B12.9, Y53C12B.1, ndx-7, daf-38, fbxa-213, bcas-2, F35D11.1, T04G9.4, col-77, cest-15,
sra-2, F21F3.2, nmgp-1, srx-111, K03B8.11, R105.1, era-1, ins-18, F18E9.1, Y77E11A.7, F38B7.2, str-265, lipt-1, smf-2, Y66H1A.5, sri-67, clec-9, sup-10, srg-13, M01G12.6, magu-4, knl-2, mfsd-6, F09G2.8, oaz-1,
C17D12.9, T20D3.6, Y53G8AM.8, ska-3, gtnt-27, F27D4.4, tmd-2, ddx-10, fbxc-54, lido-7, nhr-17, intk-1, Y50E8A.1, irld-14, spas-1, aipl-1, cup-4, fbxa-162, ZK632.2, F56C9.3, gldi-4, puf-5, C09D4.9, ins-11, srx-46,
clh-3, hsp-43, F52G3.1, frpr-13, spp-2, R13H4.2, Y37H2A.1, C35A5.11, srsx-21, C25A11.10, Y53H1B.2, nssp-81, cdt-1, col-52, sru-1, F41E6.8, nssp-33, Y46E12A.5, bec-1, rack-1, ges-1, npr-31, msp-64, K10H10.6, afd-1,
fbxb-55, dpt-1, F41B5.12, best-17, F20E11.7, Y81B9A.2, pid-2, iars-1, clec-2, F54C8.7, zig-2, tbcc-1, cyp-25A1, K03H9.1, F40F8.11, Y73B6BL.23, fipr-20, gsy-1, srh-102, C40A11.4, fubl-1, R05A10.2, W04E12.9, abu-10, srx-7,
ins-2, elk-2, C38C10.3, C46A5.4, spig-10, fbxc-16, K07A1.13, mtl-2, E01A2.8, F38B7.10, T05C1.5, srh-149, ZK673.6, dock-11, asp-14, fbxa-148, F41H10.9, F08F8.10, B0207.11, pes-10, egl-43, coq-8, F13H10.3, vpat-1, Y43F8B.15,
srsx-25, F59B10.5, ZC239.14, arp-6, C04B4.6, nhr-14, H14E04.4, rnr-1, T02G6.6, elt-4, Y17G7B.8, T28F2.2, W01D2.3, Y110A2AL.7, C09B7.2, srz-38, cyp-32B1, tmem-131, F54A3.6, F48C1.5, F59C12.4, exoc-8, T28A11.6, nas-32, T09E11.3,
acdh-13, F56F4.4, T13G4.7, ccb-1, cfim-2, nspb-2, dkf-2, C31H5.7, bus-4, Y6B3B.7, T14G8.2, fbxc-42, K10D6.3, pcmd-1, T20B6.1, F52G3.4, lin-48, math-40, C23H3.9, srx-101, zipt-2.3, nhr-170, wshc-4, snr-6, F47E1.5,
C34H4.5, grwd-1, coa-4, spe-47, gba-3, spig-20, srj-11, Y47D7A.9, F17A2.4, prx-3, C50C3.19, Y38E10A.24, Y39B6A.29, rom-1, srh-277, srx-16, F08C6.5, T17H7.7, lfe-2, slc-17.3, T21E8.4, tiar-2, klf-1, lgc-4, ZC190.2,
F22E12.1, C08G9.1, smrc-1, C04H4.1, ZK688.5, srd-64, arrd-20, K04D7.6, K02E10.4, ugt-62, syx-4, col-47, maph-1.3, F49D11.11, insc-1, gei-4, spig-18, K12D9.1, rde-11, dbd-6, dylt-2, C02F4.5, R13D11.3, bbs-9, pdp-1,
R102.11, oac-54, msrp-2, nstp-4, T24H7.8, idpb-4, Y57A10A.14, F13B9.2, bub-1, srr-3, H40L08.1, dbd-20, ZK507.3, sri-27, asah-1, csk-1, ZK686.3, dhp-2, F55H2.7, C29G2.3, prx-14, glb-26, str-243, ZK899.6, marb-1,
mrp-6, W09B7.2, clec-264, syx-17, drd-10, gtf-2F1, K09C6.8, F53F8.5, nhl-2, F26B1.5, Y47H9C.9, Y48B6A.13, dcn-1, end-1, Y87G2A.2, sre-9, F54E2.5, F22E5.2, Y81B9A.4, sec-24.1, acs-2, srh-23, tat-4, ZC262.5, T28A11.2,
srx-9, ZK662.2, ced-5, F42H10.3, rabr-2, C44C1.1, bath-38, F21G4.3, Y51H4A.5, cnc-9, swt-3, T28H10.1, mdf-2, nhr-222, F36D4.1, C08F11.1, nlp-47, nlp-89, micu-1, his-46, cyp-25A3, T07D3.2, str-253, npl-4.2, sox-2,
Y17D7B.2, C34C6.2, K02D10.3, B0273.115, col-43, srw-137, lido-8, C04F1.1, Y15E3A.4, nex-1, str-30, T10C6.16, Y67D8C.4, frpr-12, T20G5.8, C54D2.6, htip-2, ZC15.3, ttr-8, B0416.4, ZK909.3, fbxa-15, ZK673.1, nhr-116, ooc-3,
ugt-23, Y39H10A.1, ZK418.10, F46E10.2, F16F9.3, C08E8.11, baz-2, bah-2, Y57E12B.10, rmif-2, gtnt-50, unc-49, srj-14, inx-13, guk-1, fbxc-52, T23E1.3, ipla-3, sri-14, sru-47, F10E9.3, Y1A5A.1, acbp-7, tes-1, K11H12.3,
Y51H7C.7, mig-39, set-6, osm-10, E04F6.6, exc-7, unc-58, srz-91, Y39B6A.30, ZK742.4, str-113, Y57G11B.5, clec-91, F49E2.2, Y67D8B.3, ttr-37, orc-3, srt-47, del-8, sftb-1, ZK105.1, fbxb-80, T28D6.4, F59A7.11, tbc-20,
phat-1, R04E5.8, Y19D10A.1, Y53G8AR.1, C53D5.1, nep-6, W07A12.4, Y75B12B.10, F52C9.5, C50B8.5, Y52B11A.20, ZK177.11, nta-1, pop-1, eif-2Bbeta, rbm-7, ttm-2, ada-2, srw-112, C36C9.6, cbs-1, F11E6.9, C25F9.4, C47D12.2, C56C10.11,
T07F12.1, cdh-9, C35B1.4, F41H10.12, eri-7, ceh-53, F42G2.2, mfsd-8.2, str-254, F13E9.5, F13A2.1, F17C11.6, F35G2.3, lpd-8, C53D6.5, Y75B8A.6, ceh-24, mec-7, gur-5, F56D2.3, nhr-159, sec-24.2, C08B6.6, swsn-9, R02E4.2,
acc-1, C11D2.4, Y41D4B.11, C56E6.4, H10D18.1, bus-19, nhr-233, F10D11.3, rfc-3, W01A11.7, ran-2, snr-7, K04E7.1, C04H5.1, F49C12.11, F35F10.4, paf-1, F35G12.5, C01H6.8, mrps-28, acr-3, wago-4, sri-66, F07F6.2, hum-8,
cpx-2, sto-2, T23B5.3, ugt-43, sri-46, swp-1, C15H11.13, rpt-5, gcc-2, C44B12.6, Y55F3BL.4, zmp-2, H03E18.2, tbck-1, srh-18, bbln-1, T03F6.7, hrg-5, Y45G5AM.4, acs-20, peb-1, C54D10.10, C50E3.6, T21H3.1, B0410.3,
C36C5.14, C23H3.2, fkb-6, sdz-37, pigc-1, K08C7.7, vps-25, F38B6.8, spp-18, W03F8.6, K07B1.4, grd-16, srh-111, nspf-1, F59A3.2, metr-1, hpo-19, gst-15, mgl-2, C02D5.2, ttr-40, K09E3.7, gbf-1, K02E11.10, 21ur-11407,
C01A2.4, oac-38, col-45, snpc-1.4, T16G1.13, mter-4, C41D7.1, usp-48, 2L52.1, srz-94, vet-6, F55A4.3, ucr-2.3, nhr-154, F33H2.2, emb-5, fbxa-200, T26C5.4, C02H6.1, C33G3.6, R04E5.7, rpl-37.2, srz-20, feh-1, Y32B12C.3,
dhs-19, Y39D8A.1, col-183, pfd-5, Y54G2A.45, F53B3.3, eri-1, rps-18, B0238.15, wts-1, T23D8.3, srh-123, ttr-26, srbc-36, dmd-10, H01G02.4, clec-223, srd-49, Y49E10.25, K04F10.7, C26E6.12, aqp-7, F26D2.14, C14A11.6, sel-10,
M116.5, vit-2, F52G2.3, sra-33, C49A1.10, gur-3, C56C10.9, W03G9.10, irld-6, mlt-7, zig-1, gex-4, panl-2, mrpl-21, K11H3.3, T11B7.5, K07D4.6, F54D1.6, srh-21, pigx-1, F18E2.15, C18H9.6, nspg-7.2, acs-11, T19C4.24,
nhr-204, cnc-1, fbxb-37, kel-10, C17F4.2, str-116, C13B4.1, F35E2.1, M03F4.4, srw-79, ttyh-1, cwf-19L1, sdz-4, pbs-1, chhy-1, bpl-1, ptr-13, F41F3.8, B0495.7, tsp-10, Y48G10A.6, B0280.2, sna-1, inx-16, B0205.8,
D1007.3, gmap-1, arrd-24, ZK673.4, nhr-179, npp-23, henn-1, W08E12.5, K01D12.7, twk-1, C18F10.2, C06G3.4, fbxb-46, C45B11.5, srj-38, irld-19, pud-2.1, F54F7.3, F14H12.6, srh-305, col-181, W04G3.12, clec-19, dop-2, F56A8.9,
tag-120, unc-9, Y27F2A.8, F46C5.2, C17G1.2, mrps-18B, adr-1, T28A8.5, srt-42, C34C12.7, clec-70, F28B3.6, F46A9.1, K05F1.10, ZC21.10, gst-35, elo-2, strm-1, cut-3, grd-10, dyf-17, ZK721.4, str-236, btb-1, yars-1,
C53A5.13, fbxa-181, Y65B4A.9, ccar-1, srt-32, gphr-1, arrd-22, AH9.4, M04G7.1, ifd-1, srp-7, Y116F11A.6, nhr-269, egl-4, ugt-32, F36D1.15, T22E5.7, unc-52, F27D4.6, nhr-91, C24H12.10, Y6E2A.1, pcp-5, aman-2, pals-28,
M6.11, srd-2, T25E12.6, Y37H9A.5, C28H8.7, gnrr-1, W05E10.2, C30E1.3, T22B2.2, T14B4.9, ppt-1, Y32G9A.11, C15H9.5, tomm-20, sth-1, F55A11.6, cat-6, Y59E9AR.8, Y22D7AL.1, H04M03.11, R102.6, Y44A6D.6, C08E8.1, slc-36.1, ints-13,
dsl-4, nhr-209, smim-14, rskn-1, Y95B8A.4, F17C11.11, ife-4, cdr-6, kola-4, tsg-101, F58A6.9, ari-1.1, gpa-6, dhs-31, mlc-4, C34C12.2, F55A3.2, Y106G6D.8, Y71F9AL.7, Y116F11B.2, srx-68, str-159, arrd-16, hpo-32, C36C5.4,
gly-7, F52E1.17, F35D2.6, try-7, hlh-2, ZK616.1, egl-30, C17A2.3, F44A6.4, K01D12.9, F07H5.13, ugt-57, col-9, T16G12.6, lsm-3, srx-34, ZK858.5, fbxa-141, C25F6.6, fbxa-43, F02H6.4, ZC250.5, C07H4.1, ptp-5.2, K10H10.12,
C10E2.1, F31F4.1, F38B6.7, srh-245, T22C1.12, Y54E2A.10, hot-9, grd-2, str-14, srw-54, laat-1, scrm-7, enu-3.4, Y43F8C.3, mppa-1, F22E5.7, F56A11.4, F55C9.14, Y49E10.27, srh-36, ifbp-1, M01E10.3, C33A12.4, sra-17, hlh-25,
oac-51, parg-2, lgg-2, dylt-3, W02H3.1, zen-4, ykt-6, lips-2, clec-153, Y43F8C.11, aat-4, T07D3.6, str-248, ttr-11, nhr-245, tbc-11, srx-67, F12A10.8, cog-1, citk-1, ceh-5, rep-1, mtre-1, cerk-1, R11H6.2,
F49H12.2, K07E3.1, F19B10.11, C41H7.2, srt-19, F58B4.5, srw-113, dyf-4, nssp-77, str-200, smp-2, txt-3, K04A8.10, chkr-2, odr-7, nex-3, fozi-1, K10C2.7, F36H12.13, acc-4, C45B2.8, unc-34, psr-1, ccdc-55, ZK287.1,
nsph-3.1, ddb-1, clec-206, rab-11.1, hsp-16.11, T01C4.8, ZK1067.3, R11G1.2, Y73E7A.3, F54G2.1, lips-13, Y69A2AR.25, Y55B1AR.3, F47E1.1, Y47H9C.15, C30H6.8, ptr-14, ech-2, atf-2, T11G6.2, C24D10.9, B0554.1, R02F2.8, nhr-132, sre-47,
F38H4.3, vps-50, K03B4.1, Y71A12B.24, Y51H4A.938, srh-145, C15C8.4, endu-1, twk-11, mrpl-55, fbxa-26, mop-25.3, H04M03.3, K02E7.1, cyp-13A10, C49F8.1, R10F2.5, Y48G8AL.16, K02H11.9, T12G3.2, C33G3.5, W08D2.11, ptr-19, ZK1025.2, sqt-3,
Y6E2A.4, F57B1.5, nlp-30, F55E10.5, sinh-1, W08G11.5, F26A1.3, nhr-219, sma-9, fbxb-41, srw-56, F54D10.4, F46A8.3, C05D12.3, T15D6.9, str-230, phf-34, bus-22, cutl-16, alr-1, tnsl-1, T09A12.1, cpt-2, Y59E9AL.4, slc-25A18.2,
ins-5, Y102A5C.4, lys-1, T20D4.15, C30E1.6, spp-12, T05A7.7, dhs-8, C28H8.8, F22G12.4, ufbp-1, ZC239.20, F18G5.6, cest-2.1, npp-12, C30G4.2, hsf-2, F15E6.3, F23F12.12, cest-13, ZK909.7, C09B9.85, fax-1, nlp-25, csp-1,
Y51B9A.8, R11D1.3, mtrf-1L, C28G1.2, T23F4.2, B0546.5, acl-3, exp-2, alkb-1, C54C8.12, F58D5.6, csa-1, F54B8.1, clec-194, nspg-9, Y37D8A.26, M163.9, srz-5, srw-36, cpn-4, F41F3.1, rpn-5, F55A12.2, herd-1, T26E4.9,
F36G3.2, F59E11.5, clec-53, srw-103, T09B9.5, F11C1.4, shq-1, ZK1037.6, rad-54.L, F27D4.8, Y46H3D.8, T04C9.3, Y45F3A.5, F09C6.14, pqn-71, best-20, srd-72, irld-58, F17C8.3, cyp-34A7, sri-54, F56C3.9, srj-33, T06E6.15, gcy-25,
F16H6.8, odr-2, ubxn-5, M03F8.6, thn-1, rpl-4, gpa-14, C30F12.3, srh-169, ndub-5, clec-189, D1022.3, R04F11.3, nhr-48, F07D3.3, ZK1053.3, btb-11, C16D9.3, twk-47, col-177, Y66D12A.8, C48B4.13, T01D1.8, nhr-165, goa-1,
clec-230, pfut-1, irk-1, chmp-7, acd-2, jnk-1, eri-9, F43C11.10, srz-47, Y61A9LA.10, F22E5.20, T24D8.6, T13F2.2, W01C9.1, Y43F8B.9, R09F10.3, K07F5.14, sox-3, M04D8.8, ZK742.3, hst-6, F16F9.1, plpp-1.3, F56D2.8, ncx-5,
F28A10.5, F26F2.11, C28H8.2, F11E6.4, str-262, R07A4.3, clec-210, Y38H6C.25, pgap-3, nlp-13, F47G9.4, F54C9.9, F35B12.9, T02E1.6, C08F1.11, cest-25, srh-142, rpn-9, Y106G6H.9, fbxb-67, R13D11.4, F29D10.1, W03C9.8, D1065.3, str-1,
sox-4, cutl-24, hcp-6, srbc-40, F45D11.5, F59F4.3, nas-9, hot-8, ech-6, asp-2, T05H10.1, par-3, K01D12.15, cyp-33C3, egc-2, twk-36, F35D2.1, F47B8.10, rbg-2, C18A3.3, flp-25, eak-7, R08A2.9, T10H9.8, C18H7.7,
C05D2.8, clec-58, adah-1, srd-8, gid-7, C25D7.16, F55D12.6, swd-2.1, T26H5.8, clec-229, F58A6.2, H06I04.5, eif-3.H, sri-25, F37C4.7, bath-47, dnj-17, apt-9, F53F4.4, B0286.1, gtnt-41, htp-3, iars-2, tag-296, hmgr-1,
F58F6.5, ddi-1, M28.2, Y47D7A.6, klp-12, F53C11.5, F52C9.3, srw-95, T26C5.3, serp-1.2, hsd-3, C14C6.3, srz-63, ift-43, sptf-2, Y39A1A.16, srw-22, gtnt-31, C47A4.1, T28H11.8, T04B2.7, F59F5.5, F21C10.11, mrpl-46, cyp-14A1,
mrpl-50, grl-31, hlh-26, Y38F1A.2, bre-1, lbp-7, gpa-8, C32E8.12, F26D11.2, B0041.1, C52E2.2, str-231, srw-139, F21C10.4, bed-1, C44H4.8, best-4, ndx-3, argk-1, C17B7.2, lec-10, hrg-14, clc-30, F13A7.14, F13H10.5,
fbxb-112, T10B5.4, C17D12.5, cyn-9, paqr-2, fbxa-35, F43C11.4, srfb-1, mml-1, grl-2, capa-1, prk-2, F31D4.2, Y106G6H.13, Y94H6A.3, irld-28, math-19, Y51H7C.8, smcl-1, Y64H9A.2, gtf-2H2C, clec-219, T09B4.5, clk-1, C11E4.7,
C53C11.1, riok-2, str-263, egl-2, D2092.10, adss-1, C14F11.4, Y39B6A.5, Y39B6A.9, T13C5.9, unc-76, nlp-18, pak-2, fbxa-66, B0457.6, M01A12.4, F42G10.1, CD4.1, nhr-161, F18E3.12, taf-10, F36A2.3, C37C3.9, lido-6, Y75B8A.31,
spch-1, arrd-13, ceh-60, F25H5.10, lips-11, sike-1, lgc-26, rps-8, T24A6.16, ifa-1, T20F10.2, M7.8, paqr-1, srw-98, mys-1, spp-15, T25B2.3, F33H12.1, F36F2.2, col-140, srh-72, C45B2.3, fbxb-92, dlc-3, srw-42,
tpst-2, rga-5, npax-4, F32D8.3, F22B7.1, spex-2, srw-62, str-153, T19C4.5, ketn-1, D2045.9, asm-2, mdt-4, T26A5.6, ace-4, C06B8.11, K02E2.6, fbxb-75, dhhc-11, coa-3, Y27F2A.6, C06A8.6, Y43D4A.3, 21ur-14670, srxa-13,
T01D3.6, ZC404.16, F42H10.6, pmp-3, bath-19, ugt-17, Y113G7B.27, fbxb-36, B0554.2, str-199, zwl-1, F53E10.5, C04B4.1, ddr-2, ppw-1, F59A7.5, Y56A3A.2, srj-16, trm-1, T13F3.4, H01G02.3, C24H11.1, srlf-37, rfgp-1, C34F6.9,
tyr-5, lgc-58, rcat-1, gtnt-16, his-30, pif-1, C33E10.1, R10D12.15, nhr-2, sod-5, Y57G11C.5, C06A12.8, eppl-1, F09C11.1, ZK1321.4, gcy-31, spig-9, trpl-2, T09F5.1, F36H5.14, btb-4, F59F5.7, R09D1.12, nhr-94, dhs-1,
ssq-1, Y56A3A.30, T07A9.15, pph-4.1, htrl-1, ugt-67, gld-4, str-170, npr-9, vms-1, ZK524.4, clec-120, srv-8, srh-170, B0218.5, enu-3.5, plg-1, Y42H9AR.4, F54E2.1, twk-32, C27B7.6, Y2H9A.4, lid-1, srd-61, acy-4,
eef-1G, nduc-2, seb-3, his-12, Y52B11B.1, zfyv-19, Y73F4A.1, dph-1, C04F6.7, abts-3, clec-13, chil-14, lgc-9, txt-12, frpr-2, C17E4.20, srh-140, tos-1, mfsd-12, npr-18, C12D12.1, Y37F4.4, Y48E1C.1, ZK673.2, cest-27,
H35B03.2, srt-71, ippk-1, ZK285.2, smvt-1, T10D4.15, C26B9.5, F54D1.1, srh-292, rrc-1, mce-1, fut-8, gst-5, C50H2.5, R13H4.7, srab-1, trx-2, F47B10.3, snr-5, tcl-2, trpp-4, K03A11.6, dkc-1, sru-36, C27A7.9,
srh-20, H12I19.115, algn-2, gly-18, T23B3.6, F33D11.1, srj-29, F36D3.16, sri-63, alh-5, mig-6, kqt-2, F59H6.3, srx-5, ZK856.4, sipa-1, R05G6.4, nhr-120, K04G2.7, abt-5, kvs-2, dlc-2, col-185, C44B11.6, JC8.16,
Y58A7A.3, T03G6.3, twk-23, Y43D4A.5, C26C6.9, srz-43, R05H10.7, nlp-24, H13N06.7, ddo-2, srx-55, Y54E2A.8, ints-3, fbxa-48, C13A2.3, C55C3.6, Y48C3A.5, C34C12.6, phat-4, F54H5.2, Y73C8C.12, gtnt-42, cdc-7, sftb-2, elo-9,
H06H21.36, gbb-1, rgr-1, T19H5.4, Y49F6B.13, pus-1, Y17D7C.6, ZK1248.19, C49H3.4, ztf-29, srx-4, psme-3, K03D3.14, F23H12.7, F46A8.7, F23F1.5, sulp-8, rgs-10, Y57A10A.3, hsp-16.1, Y69A2AR.24, C35D10.10, soc-1, ZK1010.10, K12B6.11,
ocr-2, F13B12.2, C42C1.3, gln-1, clec-231, Y82E9BR.10, K09F6.9, F55G11.1, sre-55, dhs-18, set-12, dhs-14, C49C3.15, Y69H2.17, ttr-58, W10C8.6, F54F2.7, ekl-5, Y39B6A.25, dpf-6, F59C6.16, W01A11.1, C16D6.3, T27A1.2, F47B8.2,
asp-16, C14F11.7, F11G11.5, zig-8, anoh-2, srh-39, srh-276, str-73, chil-28, sre-40, C36H8.1, F07G11.1, del-10, T20D4.12, nhr-238, chpf-2, ret-1, ets-4, F45D11.16, pgph-3, elli-1, C04F5.9, C03A3.2, C13C4.6, pals-34,
H12D21.9, glo-4, irld-53, uba-5, ctr-9, C17G10.3, H04M03.12, Y39G10AL.1, cest-8, cyk-7, F02E9.1, ZK1193.3, F13H10.6, grsp-1, nssp-54, bris-1, F11D11.3, hrpf-2, F07E5.4, epg-7, str-76, R08E5.1, T07A5.7, ced-6, tag-191,
gsr-1, Y42H9AR.5, nhr-188, BE10.1, W08E3.4, Y37D8A.3, C39B5.14, F29D10.3, F43G6.17, tsp-3, hrg-11.4, F20C5.6, F36H12.16, M6.4, T14B4.8, F53B2.1, trcs-1, C47E12.14, mrps-18C, alh-1, T03F6.3, H35B03.1, C14E2.4, gpa-18, R05C11.2,
str-257, R11G1.7, fbxb-106, C27H6.8, C06A5.3, C41D11.4, T25B9.4, cor-1, srh-233, srbc-61, T13C5.6, F32B4.8, ari-1.2, rsy-1, fbxa-143, Y42H9AR.2, Y53C10A.6, C27F2.10, C18H7.10, best-16, C10G8.2, srw-129, daf-6, Y17D7C.2, T22C1.8,
dif-1, cox-6A, F13B6.2, mam-1, set-9, D1054.8, fbxb-16, irg-8, rde-3, gtf-2E2, col-110, C06H5.13, kcc-1, pstk-1, rike-1, K06G5.3, smap-1, nlp-39, atfs-1, str-165, lipl-2, lact-9, str-148, cyp-33D3, F58A4.1,
dpy-14, rad-8, syf-3, nhr-267, chil-21, sri-18, C53D6.7, wars-1, W01D2.6, rga-2, gana-1, pfd-2, cul-3, lin-65, K10D3.4, cua-1, aly-3, sel-13, tsen-54, psf-2, best-3, glb-21, C06A6.7, nlp-43, F58F9.1,
pqn-87, rpb-11, sri-2, srxa-4, ugtp-1, egl-3, haf-9, Y105E8B.6, nhr-80, C18E3.1, pycr-1, prmn-1, ver-3, ugt-12, Y40H7A.2, F20D6.6, vps-72, F13H8.3, cytb-5.1, Y50D7A.11, sru-44, dbd-17, C46H11.6, cand-1, clec-244,
nspb-3, M01D7.1, F10G7.6, F55G1.1, nhr-174, pigl-1, C49G9.2, F58E6.11, cdt-2, str-37, B0511.6, cha-1, idpp-1, ccep-135, D1081.12, fbxb-76, F59D12.5, R04B5.11, C56G2.15, Y49G5A.1, zer-1, nol-58, epg-4, R12E2.6, icln-1,
msp-142, F38A5.8, otub-4, flp-10, R11F4.1, K11C4.2, dys-1, C47E12.10, srbc-26, aex-2, K08F9.3, mrpl-13, D2062.5, smc-4, dap-3, F26F2.4, bub-3, F10E9.1, F15B9.8, K02E10.6, hda-5, R144.11, C24B9.3, rnh-2, Y105C5A.12,
hsp-110, ZK546.2, clc-13, ttbk-2.2, gpr-2, cyp-14A2, pals-36, lbp-3, ZK994.6, T26E4.3, B0205.14, txt-6, srw-119, Y105C5B.1, srd-48, gst-41, T28F3.8, msd-2, gtnt-4, K06H7.2, F38C2.7, Y51H7BR.7, lgc-24, nhr-216, ZK643.2,
lgc-41, fbxa-125, E03H12.7, sorf-2, B0281.3, vps-11, clc-26, Y25C1A.8, ZK632.12, F44E2.6, ZK632.14, oac-1, abcx-1, nep-12, W03F9.2, F41E6.1, nhr-150, clu-1, anmt-3, bar-1, C25G4.8, ceh-74, osm-7, C09E8.1, C24A3.9,
str-55, F28B3.10, F35G2.1, Y54G2A.72, srd-35, M02F4.2, efn-2, Y4C6B.4, C03B1.1, mogs-1, W04H10.2, kin-14, pho-6, F58F9.6, eri-6, Y65B4BL.7, F33D11.7, T22B7.3, srd-36, arrd-4, popl-7, C09D4.2, ntl-9, elmd-1, spat-2,
R02D5.4, srh-104, srh-234, srh-187, T05H4.3, str-183, F56D5.5, rheb-1, copg-1, Y73B3B.1, F59E12.1, snf-8, W09C2.10, atln-1, trpl-5, cepr-104.1, C13A2.9, crtc-1, apy-1, EGAP2.1, rme-2, C02E7.8, myrf-1, C13E3.1, C16H3.3,
F35G2.5, syx-18, anc-1, srm-2, ergo-1, srd-30, vps-34, pfn-3, C14B4.2, srtx-1, T25D10.1, math-43, F58A6.5, C08D8.1, tmem-135, ZK546.5, sesn-1, Y71A12B.25, C47B2.2, srb-6, ant-1.3, nlp-46, C08E8.10, dlhd-1, F59A3.8,
srbc-60, F53F8.3, srh-213, F15D4.5, nhr-162, fbxa-91, klu-1, ubc-24, Y53C12B.7, zfh-2, elo-8, fbxa-220, let-413, ZK154.5, fbxa-27, cest-17, clec-214, cyn-15, F54B11.7, cyp-35C1, cyp-35A3, efl-2, R04B5.6, W02F12.8, D1086.19,
ift-81, F15H10.5, T11G6.4, W09D10.4, B0034.4, T02H6.5, lin-32, W10D9.3, cnc-3, R01B10.2, W05B5.1, ZK1248.15, srw-120, clx-1, iglr-1, hrg-9, perm-1, cest-9.2, hint-3, M03E7.2, nduf-9, snrp-40.2, ceh-14, pqn-37, Y41E3.461,
Y71G10AR.4, M03E7.3, F54B3.2, T08B2.4, srh-115, Y22D7AR.3, K03H1.9, dct-16, F44E7.4, F11E6.10, fdr-1, fbxb-70, T16G12.9, C06H5.14, C49C8.1, C34E11.4, srt-11, T06D8.2, F12E12.12, F48G7.12, nlp-79, F19C7.5, clec-161, cdk-12, imb-1,
C14A11.9, nhr-55, nhr-215, M04D5.4, orai-1, ZK512.2, sorf-1, math-37, gtnt-12, hlh-31, F42C5.9, Y105C5B.9, col-90, F02D8.1, srx-118, cest-31, hil-1, F19G12.1, prp-9, Y53G8AM.4, lgc-21, lips-8, K01D12.8, lpr-7, srz-14,
dbd-14, hrg-3, srz-19, T26G10.3, efa-6, C43H6.4, T13F3.6, tns-1, srw-43, C48E7.6, pri-2, degl-2, lgc-36, Y45G12C.11, hpo-13, T03F1.6, gly-5, chil-13, cpg-3, C56G2.4, F46F5.8, F07G6.10, srt-8, srd-67, mltn-8,
T05F1.11, Y71F9B.2, K07C5.13, gldi-2, bus-1, ints-11, Y7A5A.7, ZC308.4, C01G12.7, abu-7, Y73B6BL.28, bath-37, cwf-19L2, rab-6.2, nhr-271, pgl-3, F22D6.9, C18H7.14, F42C5.6, fbxa-53, spr-5, ZK896.5, T21C9.13, T15D6.1, ubql-1,
gstk-2, F54F11.1, H13N06.2, C49F5.3, C15C8.6, fbxc-47, cnnm-5, cya-2, str-52, C49C3.10, flp-22, nspe-7, 21ur-15405, lact-4, vhl-1, F49D11.2, srx-28, rcd-1, T02H6.11, C02D5.4, atp-5, mmaa-1, srh-272, tag-273, pnp-1,
K04C2.2, C16C8.9, ttr-55, clec-8, srh-141, srh-135, htp-2, T12D8.5, grl-6, C28D4.4, K10G4.5, daf-8, Y67A10A.15, thoc-2, gnrr-7, wht-7, B0379.1, mfsd-8.4, mboa-3, cnc-6, lex-1, gpr-158, scav-5, Y38H6C.20, col-119,
K04F10.3, nhr-283, F33D11.6, bath-31, clec-225, sec-8, cpt-3, sup-18, Y71G12B.5, hsp-12.3, del-2, memo-1, srw-39, hot-2, eat-20, fut-2, C30A5.4, hrpu-1, rpb-5, dab-1, F44D12.8, Y38H6C.21, ZC116.1, flp-3, Y55D5A.4,
msp-76, srbc-18, K08D10.14, C08E3.13, srg-32, acdh-7, pzf-1, R10E4.9, dpf-7, sra-22, ZK1251.3, K09D9.1, trim-21, tftc-3, T20D4.8, srt-23, ZK688.9, dpy-5, F35C11.5, F07E5.8, F02E11.7, math-46, his-60, B0024.4, fbxa-133,
F44B9.5, C35D10.6, dpy-22, ins-21, F52D10.2, lpd-5, tag-322, smcr-8, srh-186, cku-80, oac-24, nlp-29, cyp-13A3, pfd-4, Y73B3A.9, cyp-35B3, fbxc-21, rab-3, clec-181, F59A2.2, asp-5, tkr-2, mecr-1, C09E7.9, T28A11.18,
T08G3.6, C10G11.1, egl-10, C26D10.7, nhr-230, F36F12.7, acbp-5, C08F11.17, ZC21.6, ZK688.10, ZC373.2, cyp-29A3, ZK849.1, nssp-52, F39F10.4, lsy-27, 21ur-14945, F40F4.7, nhr-35, ser-4, K07B1.8, sur-7, C17F3.3, bath-44, lgc-32,
Y59E9AR.10, F27C1.4, F26F2.10, hot-1, spp-9, Y24D9A.5, Y39B6A.41, Y73C8C.3, ZK1127.13, fbxb-54, C07E3.10, snpc-1.3, Y48D7A.1, srg-67, sqst-4, cox-15, T28F4.1, nhr-214, srw-33, F08B6.1, srh-11, R13A1.1, clec-100, clc-28, clec-257,
K09E2.2, cyts-1, ZC132.9, C02B8.1, gcy-9, sym-1, nssp-15, T15B7.1, ets-10, cyp-33C7, bgal-1, Y54E2A.9, T15H9.5, tbb-2, evl-20, gtnt-2, ceh-82, F13E6.1, F22E5.9, Y26E6A.3, ech-1.2, nssp-3, F07B10.4, F58F6.3, K09C6.9,
T05C12.11, clec-98, lin-53, ZK1307.9, gln-5, sqst-1, nhr-92, T07E3.4, sri-9, plpp-1.2, dtmk-1, R06B9.5, srh-303, pes-2.2, C24H11.2, blos-8, Y16B4A.2, C15H7.3, athp-3, tlf-1, Y92H12BR.3, Y92H12BR.2, tipn-1, epg-6, srh-77,
T09F5.2, rbc-2, hsp-16.48, Y111B2A.27, Y59E1B.2, clec-186, W01A8.2, frm-1, cdk-5, lpr-6, vps-24, cgt-1, F44E5.4, stc-1, F56H6.1, lin-23, dnj-10, comt-2, B0310.1, gtsf-1, Y62F5A.9, ksr-2, garr-1, H34I24.1, agef-1,
hmg-11, W05B2.7, H14A12.3, ace-1, D1005.4, gcy-29, Y39G10AR.15, skr-19, Y73C8B.5, Y51H7C.9, C37H5.13, clc-32, spe-45, F57G12.2, Y57G11C.20, sft-4, sru-24, his-55, nhr-87, T05E12.8, F54D5.4, B0222.1, ZK546.4, aptf-4, nspa-9,
Y87G2A.25, pfd-3, egl-47, C09F9.2, fars-1, srxa-7, gtf-2H1, slcr-46.1, tlk-1, srh-255, pfs-2, Y43F8B.7, cutl-5, T16D1.1, W09C3.1, fipr-10, thn-2, fbxa-137, F42A9.3, F01E11.17, Y32H12A.1, maco-1, Y47H10A.3, bltp-3B, col-88,
mltn-9, Y53F4B.20, lntl-1, lrp-2, Y49E10.16, C47C12.2, str-175, die-1, K08D9.9, fre-1, C39D10.11, F26D2.13, F08A8.5, F08F8.9, H05C05.1, folr-1, R119.5, gpx-7, T05C1.3, ceh-39, F13A2.4, gtnt-32, C46H3.1, josd-1, ZC328.5,
C53H9.3, Y47H9C.12, utp-14, T05A8.8, cdk-1, K09H11.5, srd-28, slc-30A9, C46H11.2, F08D12.7, C14A6.3, fipr-27, ncs-5, R02D5.1, W04A8.4, har-2, acin-1, ech-8, E_BE45912.2, cyl-1, apl-1, F23H11.5, F21D5.4, C36C5.15, C13C4.7,
acsd-1, T16A9.5, C55C3.3, gex-2, Y73F8A.15, R08F11.4, sru-37, M02D8.5, him-8, F54D5.17, mcm-3, F56D1.1, ets-8, clc-10, emb-30, T23C6.4, B0205.13, C05C9.1, nssp-44, cpd-2, srj-20, T06A10.106, clec-4, F10G7.5, Y47D7A.11,
M116.2, srh-264, ZC190.4, ceh-28, F27E5.7, ser-3, srx-96, F30H5.3, F58F6.6, daf-16, srbc-19, fbxa-60, srx-8, irld-24, Y105E8A.24, srd-7, W04G5.7, F28F5.6, F27D9.12, elt-7, wdr-54, ima-2, obr-4, ags-3, M151.2,
pbs-2, nhr-134, R03H10.4, srbc-81, C17C3.15, C37E2.3, flr-1, C15H11.10, C31A11.13, ZK418.11, K10G6.9, E02H4.7, B0403.6, C06E4.4, math-35, C33H5.16, sdz-9, ptp-5.3, unc-5, K10C3.4, C26B9.6, srbc-68, vab-3, irld-56, gtf-2E1,
fbxb-48, R07E3.1, Y39G8B.5, abf-4, T10B10.4, chil-24, degt-1, C35D10.12, nhx-4, rho-1, srt-27, C44H9.7, sra-34, mig-21, sre-33, Y104H12D.2, cdk-2, F36G3.3, tab-1, eif-3.B, str-193, F54H5.3, prel-3, F18E9.7, Y43F8B.14,
W04H10.5, str-250, T19H12.3, slt-1, fbxa-42, F13B6.3, F38H4.4, srh-192, wht-3, polg-1, mul-1, R11D1.1, cdr-3, com-1, ndx-4, him-18, lig-4, C06B8.7, C48B4.10, C34E11.2, atad-3, rom-5, pacs-1, grd-9, E02D9.1,
bigr-1, R10H10.3, T26G10.1, ZK678.3, M117.1, C32E12.4, nhr-40, W03G9.9, cul-2, K07H8.2, aqp-1, str-151, F28F8.7, csn-3, mec-15, nhr-186, F52B10.3, srx-20, F55C9.3, F18E9.4, Y26G10.1, F56H9.2, Y73E7A.5, R11H6.5, cdd-2,
R12E2.7, txdc-12.1, npr-14, oac-32, F59B2.15, R07G3.8, scav-1, nhr-168, Y75B12A.2, F28F5.4, D2096.7, K10C2.8, B0416.10, acd-5, nas-4, H12I13.2, mpk-1, acox-1.3, ril-2, F48C1.9, sec-20, fbxa-164, let-418, Y52B11A.8, kel-8,
F22B5.5, Y59E9AL.5, B0457.2, srw-53, F40F8.1, sri-53, Y59A8B.25, Y53F4A.2, trm-61A, ctns-1, dnj-21, Y6B3B.3, cnx-1, ceh-16, spi-4, skr-4, R06F6.8, F08G2.4, nssp-30, K10D3.6, F47B10.9, H04D03.2, mrpl-34, srsx-1, nspb-7,
F20D6.11, kcnl-1, lec-3, gldi-8, sacy-1, his-43, F11A5.15, rbbp-5, npp-13, pgp-3, nhr-167, ZC302.3, nhr-172, T23G11.7, ckb-3, srh-35, ZK105.11, nhr-223, sre-15, Y55B1BR.6, C09F12.3, srd-42, fcp-1, skr-12, grd-15
